Organism: Caenorhabditis elegans
Source: Gene Ontology annotations
Aspect: molecular function
Evidence codes: IBA biological aspect of ancestor; IEA electronic annotation; ISS sequence or structural similarity

Genes annotated directly (3):
- F10C2.5 (alpha-1,2-Mannosidase): enables, IEA
- C47E12.3 (alpha-1,2-Mannosidase): enables, IEA
- mans-2: enables, IEA; ISS; IBA

Genes annotated directly: enables, IEA; IBA (4):
- mans-4 (alpha-1,2-Mannosidase)
- mans-1 (alpha-1,2-Mannosidase)
- ZC506.1 (alpha-1,2-Mannosidase)
- mans-3 (alpha-1,2-Mannosidase)

GO term: mannosyl-oligosaccharide 1,2-alpha-mannosidase activity
Catalysis of the hydrolysis of the terminal (1->2)-linked alpha-D-mannose residues in an oligo-mannose oligosaccharide.
Identifier: GO:0004571
Parent terms: is a mannosyl-oligosaccharide mannosidase activity
